Set: Abnormal External Auditory Canal Morphology MP:0006033
Species: Mus musculus
Database: Enrichr library MGI Mammalian Phenotype Level 4 2024
Set type: genes associated with a phenotype
Resource: http://www.informatics.jax.org/

Genes (14):
Ctsl Dlx5 Eya1 Gas1 Gsc Hoxa2 Idua Tbx1 MORC2 Pax8 Prkra Psph Sfn Tshz1
